# statoacoustic (VIII) ganglion

Organism: Danio rerio
Source: ZFIN single-gene phenotypes, by affected structure or process
Aspect: zebrafish anatomy

The sensory ganglion of the ear. (See Anatomical Atlas entry for statoacoustic ganglion by T. Whitfield.)

Genes whose perturbation gives this phenotype (24):
- pla2g6 (phospholipase A2, group VI (cytosolic, calcium-independent)): (increased amount) TL + MO1-pla2g6 + MO4-tp53 ZDB-PUB-180119-5
- shox2 (shox homeobox 2): (anterior region has fewer parts of type neuron) shox2<nj3/nj3>; nl1Tg ZDB-PUB-230104-4; (neuron increased amount) shox2<nj3/nj3>; nl1Tg ZDB-PUB-230104-4; (neuron development decreased process quality) shox2<nj3/nj3>; nl1Tg ZDB-PUB-230104-4; 2 more
- gsc (goosecoid): (has fewer parts of type statoacoustic (VIII) ganglion neuron) gsc<x59/x59> ZDB-PUB-161030-12; (has fewer parts of type statoacoustic (VIII) ganglion neuroblast) gsc<x59/x59> ZDB-PUB-161030-12
- sox10 (SRY-box transcription factor 10): (neuron apoptotic) sox10<t3/t3> ZDB-PUB-090112-20
- atoh1a (atonal bHLH transcription factor 1a): (anatomical region decreased size) TU + MO4-atoh1a ZDB-PUB-150109-4
- sox3 (SRY-box transcription factor 3): (neuron decreased amount) sox3<x52/x52> (AB) ZDB-PUB-180123-5
- tle3b (TLE family member 3, transcriptional corepressor b): (neuron decreased amount) WT + MO4-tle3b ZDB-PUB-110713-79
- sox9a (SRY-box transcription factor 9a): (anatomical region decreased size) TU + MO1-sox9a ZDB-PUB-150109-4
- ep300a (EP300 lysine acetyltransferase a): (decreased amount) TU + MO4-ep300a ZDB-PUB-180208-2
- slc7a6os (solute carrier family 7 member 6 opposite strand): (decreased amount) AB + MO1-slc7a6os ZDB-PUB-150325-2
- mir194a (microRNA 194a): (neuron differentiation occurrence) AB + MO1-mir194a ZDB-PUB-180324-11; (position) AB + MO1-mir194a ZDB-PUB-180324-11
- tfap2a (transcription factor AP-2 alpha): (has extra parts of type statoacoustic (VIII) ganglion neuroblast (sensu Vertebrata)) tfap2a<m819/m819> ZDB-PUB-150318-1; (has fewer parts of type statoacoustic (VIII) ganglion neuron) AB + MO4-tfap2a ZDB-PUB-150318-1; (neuron differentiation decreased rate) AB + MO4-tfap2a ZDB-PUB-150318-1; 2 more
- mib1 (MIB E3 ubiquitin protein ligase 1): (hyperplastic) mib1<ta52b/ta52b> ZDB-PUB-990105-2; (increased size) mib1<ta52b/ta52b> ZDB-PUB-990105-2
- cdh6 (cadherin 6): (decreased distribution) WT + MO3-cdh6 ZDB-PUB-110602-10; (decreased size) WT + MO3-cdh6 ZDB-PUB-110602-10
- oxr1b (oxidation resistance 1b): (hypoplastic) knu3Tg + MO1-oxr1b ZDB-PUB-220922-15; (decreased amount) TU + MO1-oxr1b ZDB-PUB-220922-15
- cntn2 (contactin 2): (decreased amount) cntn2<zou20/zou20> ZDB-PUB-180520-6; (absent) cntn2<zou20/zou20> ZDB-PUB-180520-6
- fgf8a (fibroblast growth factor 8a): (absent) fgf8a<ti282a/ti282a> ZDB-PUB-001019-4
- usp48 (ubiquitin specific peptidase 48): (neuron decreased amount) AB + CRISPR1-usp48 ZDB-PUB-210602-5
- pgk1 (phosphoglycerate kinase 1): (has fewer parts of type neuron) zc7Tg + MO2-pgk1 + MO4-tp53 ZDB-PUB-200428-2; (neuroblast (sensu Vertebrata) decreased amount) pgk1<x40/x40> ZDB-PUB-200428-2; (has fewer parts of type neuron) zc7Tg + MO4-pgk1 + MO4-tp53 ZDB-PUB-200428-2; 11 more
- mir18a (microRNA 18a): (malformed) WT + MO1-mir18a ZDB-PUB-090511-8
- cdh2 (cadherin 2, type 1, N-cadherin (neuronal)): (decreased size) cdh2<m117/m117> (AB) ZDB-PUB-061227-33
- mir15a-1 (microRNA 15a-1): (malformed) WT + MO1-mir15a-1 ZDB-PUB-090511-8
- hmx3a (H6 family homeobox 3a): (neuroblast decreased amount) hmx3a<su3/su3> (AB) ZDB-PUB-190426-5
- hdac1 (histone deacetylase 1): (neuron decreased amount) hdac1<hi1618Tg/hi1618Tg> ZDB-PUB-110713-79

Identifier: ZFA:0000588
Synonyms: auditory ganglion; gVIII; octaval ganglion; sag; statoacoustic ganglia
Parent terms: is a anatomical entity; is a cranial ganglion; part of vestibuloauditory system
